Organism: Mus musculus (genes given as human orthologs)
Source: Harmonizome dataset MPO Gene-Phenotype Associations
Set type: phenotype
Association: gene-phenotype associations from phenotyping studies of knockout mice
Measurement: association by various assays depending on phenotype

Genes (9):
- MAPK8IP3 (mitogen-activated protein kinase 8 interacting protein 3)
- MAP3K12 (mitogen-activated protein kinase kinase kinase 12)
- EBF1 (EBF transcription factor 1)
- EPHA4 (EPH receptor A4)
- ARHGAP35 (Rho GTPase activating protein 35)
- EPHB2 (EPH receptor B2)
- PLXNA4 (plexin A4)
- NRP2 (neuropilin 2)
- EFNB2 (ephrin B2)

Set: abnormal anterior commissure pars posterior morphology
any structural anomaly of the large posterior part of the anterior commissure which connects the right and left temporal lobes (Mammalian Phenotype Ontology, MP_0010860)
Link: http://www.informatics.jax.org/searches/Phat.cgi?id=MP:0010860
